# sertraline

Organism: Homo sapiens
Source: Probes & Drugs

Targets (17):
- ADRA1A (adrenoceptor alpha 1A): biochemical pActivity 6.73
- ADRA2A (adrenoceptor alpha 2A): biochemical pActivity 5.86
- ADRA2C (adrenoceptor alpha 2C): biochemical pActivity 5.74
- CHRM1 (cholinergic receptor muscarinic 1): biochemical pActivity 6.13
- CHRM2 (cholinergic receptor muscarinic 2): biochemical pActivity 5.94
- CHRM3 (cholinergic receptor muscarinic 3): biochemical pActivity 5.89
- CHRM4 (cholinergic receptor muscarinic 4): biochemical pActivity 5.85
- CHRM5 (cholinergic receptor muscarinic 5): biochemical pActivity 5.72
- DRD1 (dopamine receptor D1): biochemical pActivity 5.2
- HRH1 (histamine receptor H1): biochemical pActivity 5.24
- HTR1A (5-hydroxytryptamine receptor 1A): biochemical pActivity 5.44
- HTR2A (5-hydroxytryptamine receptor 2A): biochemical pActivity 5.83
- HTR2C (5-hydroxytryptamine receptor 2C): biochemical pActivity 5.0
- LOXA: biochemical pActivity 4.88
- SLC6A2 (solute carrier family 6 member 2): biochemical pActivity 6.12
- SLC6A3 (solute carrier family 6 member 3): biochemical pActivity 7.6
- SLC6A4 (solute carrier family 6 member 4): biochemical pActivity 9.3
